chr7 97963658 97964481
Homo sapiens, miEAA, miRBase Cluster precursor

microRNAs (2):
- hsa-mir-5692a-1
- hsa-mir-5692c-2
